Organism: Homo sapiens
Source: Enrichr library Elsevier Pathway Collection
Set type: genes taking part in a curated pathway
Resource: http://www.transgene.ru/disease-pathways/

Genes (15):
- GHRL (ghrelin and obestatin prepropeptide)
- GNAT3 (G protein subunit alpha transducin 3)
- ITPR1 (inositol 1,4,5-trisphosphate receptor type 1)
- MBOAT4 (membrane bound ghrelin O-acyltransferase MBOAT4)
- MTOR (mechanistic target of rapamycin kinase)
- NKX2-2 (NK2 homeobox 2)
- NUCB2 (nucleobindin 2)
- PAX4 (paired box 4)
- PCSK1 (proprotein convertase subtilisin/kexin type 1)
- PLCB2 (phospholipase C beta 2)
- PPARG (peroxisome proliferator activated receptor gamma)
- RUNX1 (RUNX family transcription factor 1)
- TAS1R1 (taste 1 receptor member 1)
- TAS1R2 (taste 1 receptor member 2)
- TAS1R3 (taste 1 receptor member 3)

Gene set: A-cell (X-like): Ghrelin and Nesfatin-1 Synthesis
